protein-RNA sequence-specific adaptor activity
Schizosaccharomyces pombe, Gene Ontology annotations

A protein adaptor activity characterized by the capacity to selectively recognize and interact with RNA molecules in a sequence-specific manner. Entities possessing this activity typically exhibit discerning binding preferences for specific nucleotide sequences within RNA molecules, enabling the identification and engagement of distinct RNA motifs or structural elements. This function is integral to various biological processes, including RNA processing, transport, and regulatory mechanisms, contributing to the specificity and precision of cellular RNA-related activities.

Identifier: GO:0160134
Parent terms: is a protein-RNA adaptor activity
Aspect: molecular function
Evidence codes: EXP inferred from experiment

Genes annotated directly (1):
- ppr4 (translation regulator Ppr4): enables, EXP PMID:38499152
